# UFM1 transferase activity

Organism: Sus scrofa
Source: Gene Ontology annotations
Aspect: molecular function
Evidence codes: IBA biological aspect of ancestor

Catalysis of the transfer of UFM1 from one protein to another via the reaction X-UFM1 + Y = Y-UFM1 + X, where both X-UFM1 and Y-UFM1 are covalent linkages.

Genes annotated directly (2):
- UFL1 (UFM1 specific ligase 1): enables, IBA
- UFC1 (ubiquitin-fold modifier conjugating enzyme 1): enables, IBA

Identifier: GO:0071568
Parent terms: is a ubiquitin-like protein transferase activity
Child terms with annotated genes: UFM1 conjugating enzyme activity (1); UFM1 ligase activity (1)
